Set: regulation of clathrin-dependent endocytosis (GO:2000369)
Species: Caenorhabditis elegans
Database: WormEnrichr library GO Biological Process 2018
Set type: genes annotated to a Gene Ontology biological process

Genes (11):
cdc-42, rme-6, sel-5, abi-1, gex-2, gex-3, toca-2, chc-1, wsp-1, wve-1, toca-1
